# bladder urothelial carcinoma

Organism: Xenopus tropicalis
Source: Alliance of Genome Resources disease annotations
Evidence codes: IEA electronic annotation

A bladder carcinoma that has material basis in transitional cells located in the lining of the bladder.

Associated genes (4):
- ca2 (carbonic anhydrase 2): marker via orthology, IEA based on CA2 (Hsa); IEA based on Ca2 (Rno)
- fgfr3 (fibroblast growth factor receptor 3 (achondroplasia, thanatophoric dwarfism)): marker via orthology, IEA based on FGFR3 (Hsa)
- kdm6a (lysine demethylase 6A): implicated via orthology, IEA based on KDM6A (Hsa)
- sf3b1 (splicing factor 3b subunit 1): implicated via orthology, IEA based on HSH155 (Sce)

Identifier: DOID:4006
Parent terms: is a transitional cell carcinoma; is a bladder carcinoma
